# APBB1 (amyloid beta precursor protein binding family B member 1)

Organism: Homo sapiens
Source: RegNetwork

Targets (17):
- VASP (vasodilator stimulated phosphoprotein)
- FASLG (Fas ligand)
- EVL (Enah/Vasp-like)
- GMPS (guanosine monophosphate synthase)
- APLP1 (amyloid beta precursor like protein 1)
- KAT5 (lysine acetyltransferase 5)
- TFCP2 (transcription factor CP2)
- PRNP (prion protein (Kanno blood group))
- ABL1 (ABL proto-oncogene 1, non-receptor tyrosine kinase)
- ATXN1 (ataxin 1)
- CLSTN1 (calsyntenin 1)
- LRP2 (LDL receptor related protein 2)
- ENAH (ENAH actin regulator)
- APBB1 (amyloid beta precursor protein binding family B member 1)
- APP (amyloid beta precursor protein)
- LRP1 (LDL receptor related protein 1)
- APLP2 (amyloid beta precursor like protein 2)
